Organism: Homo sapiens
Source: miEAA, GO Annotations indirect mature

microRNAs (67):
- hsa-let-7a-2-3p
- hsa-let-7g-3p
- hsa-miR-106a-3p
- hsa-miR-106b-5p
- hsa-miR-122-5p
- hsa-miR-124-3p
- hsa-miR-1255a
- hsa-miR-1255b-5p
- hsa-miR-1273h-5p
- hsa-miR-128-3p
- hsa-miR-142-3p
- hsa-miR-143-3p
- hsa-miR-143-5p
- hsa-miR-185-5p
- hsa-miR-1910-3p
- hsa-miR-2114-3p
- hsa-miR-215-3p
- hsa-miR-216a-3p
- hsa-miR-2467-3p
- hsa-miR-30b-3p
- hsa-miR-3135b
- hsa-miR-3177-5p
- hsa-miR-3192-5p
- hsa-miR-3197
- hsa-miR-3614-5p
- hsa-miR-3652
- hsa-miR-3664-5p
- hsa-miR-3681-3p
- hsa-miR-3689a-3p
- hsa-miR-3689b-3p
- hsa-miR-3689c
- hsa-miR-377-5p
- hsa-miR-4257
- hsa-miR-4280
- hsa-miR-4306
- hsa-miR-4430
- hsa-miR-4639-3p
- hsa-miR-4642
- hsa-miR-4684-3p
- hsa-miR-4719
- hsa-miR-4756-3p
- hsa-miR-4770
- hsa-miR-4797-5p
- hsa-miR-500b-3p
- hsa-miR-504-3p
- hsa-miR-511-5p
- hsa-miR-548an
- hsa-miR-5582-5p
- hsa-miR-562
- hsa-miR-5693
- hsa-miR-5698
- hsa-miR-6086
- hsa-miR-6088
- hsa-miR-6499-3p
- hsa-miR-6500-3p
- hsa-miR-6511a-5p
- hsa-miR-6736-3p
- hsa-miR-6765-5p
- hsa-miR-6773-3p
- hsa-miR-6779-5p
- hsa-miR-6780a-5p
- hsa-miR-6787-3p
- hsa-miR-6794-3p
- hsa-miR-6823-3p
- hsa-miR-6830-3p
- hsa-miR-6879-3p
- hsa-miR-7851-3p

microRNA set: histone H3K23 acetyltransferase activity (GO:0043994)
